# Plasmacytoid dendritic cell(pDC), Bronchial vessel

Organism: Homo sapiens
Source: CellMarker 2.0
Tissue: Bronchial vessel
Condition: normal

Marker genes (3):
- IRF8 (interferon regulatory factor 8): experiment (PMID 33208946)
- LILRA4 (leukocyte immunoglobulin like receptor A4): experiment (PMID 33208946)
- LILRB4 (leukocyte immunoglobulin like receptor B4): experiment (PMID 33208946)

Cell Ontology: CL:0000784
Papers: A molecular cell atlas of the human lung from single-cell RNA sequencing. Nature 2020 (PMID 33208946)
